# speed

Organism: Homo sapiens
Source: Harmonizome dataset GeneRIF Biological Term Annotations
Set type: biological term
Association: gene-biological term associations from literature-supported statements describing functions of genes
Measurement: association by literature curation

Genes (57):
- FHL2 (four and a half LIM domains 2)
- DNM2 (dynamin 2)
- IL1B (interleukin 1 beta)
- GSTM1 (glutathione S-transferase mu 1)
- TNF (tumor necrosis factor)
- POLK (DNA polymerase kappa)
- BDNF (brain derived neurotrophic factor)
- OTUB2 (OTU deubiquitinase, ubiquitin aldehyde binding 2)
- ACE (angiotensin I converting enzyme)
- DRD2 (dopamine receptor D2)
- SHH (sonic hedgehog signaling molecule)
- HTR6 (5-hydroxytryptamine receptor 6)
- MS4A2 (membrane spanning 4-domains A2)
- CCR7 (C-C motif chemokine receptor 7)
- TCF7L2 (transcription factor 7 like 2)
- KPNB1 (karyopherin subunit beta 1)
- KCNIP2 (potassium voltage-gated channel interacting protein 2)
- RYR3 (ryanodine receptor 3)
- SDC1 (syndecan 1)
- GHRL (ghrelin and obestatin prepropeptide)
- CTTN (cortactin)
- GH1 (growth hormone 1)
- FOXQ1 (forkhead box Q1)
- PAK2 (p21 (RAC1) activated kinase 2)
- CAMTA1 (calmodulin binding transcription activator 1)
- HDAC6 (histone deacetylase 6)
- HCN4 (hyperpolarization activated cyclic nucleotide gated potassium channel 4)
- MTOR (mechanistic target of rapamycin kinase)
- ACTA1 (actin alpha 1, skeletal muscle)
- CHRNA4 (cholinergic receptor nicotinic alpha 4 subunit)
- ACTG1 (actin gamma 1)
- IL1RN (interleukin 1 receptor antagonist)
- NEDD9 (neural precursor cell expressed, developmentally down-regulated 9)
- SYNE1 (spectrin repeat containing nuclear envelope protein 1)
- COMT (catechol-O-methyltransferase)
- PER2 (period circadian regulator 2)
- APOE (apolipoprotein E)
- RCAN1 (regulator of calcineurin 1)
- IGF1 (insulin like growth factor 1)
- LCT (lactase)
- RAC1 (Rac family small GTPase 1)
- TP53 (tumor protein p53)
- MAPT (microtubule associated protein tau)
- TLN1 (talin 1)
- IL18 (interleukin 18)
- APP (amyloid beta precursor protein)
- IL1A (interleukin 1 alpha)
- ACTN3 (actinin alpha 3)
- FLT3LG (fms related receptor tyrosine kinase 3 ligand)
- SPI1 (Spi-1 proto-oncogene)
- FMR1 (fragile X messenger ribonucleoprotein 1)
- ERBB4 (erb-b2 receptor tyrosine kinase 4)
- HRAS (HRas proto-oncogene, GTPase)
- RTN4 (reticulon 4)
- ITGAL (integrin subunit alpha L)
- SOD1 (superoxide dismutase 1)
- MPG (N-methylpurine DNA glycosylase)
